437 min post first-cleavage Ce
Caenorhabditis elegans, WormBase development annotations

The time period encompassing the 437th minute post first cleavage at 20 Centigrade with respect to Sulston's lineage tree.

Identifier: WBls:0000548
Parent terms: is a occurrent; is a C. elegans life stage occurring during 1.5-fold embryo; part of 1.5-fold embryo Ce

Genes expressed at this stage: WBPaper00040986 (56):
nhr-171, sdz-28, nhr-23, ceh-41, C50F7.5, saeg-2, ceh-21, lsy-27, glp-1, cdc-5L, alr-1, F21D5.9, nfyb-1, tps-2, lin-39, moe-3, die-1, nhr-68, C25D7.10, cep-1, tbx-8, ama-1, rbm-26, attf-4, nhr-25,
dsl-1, nhr-49, pha-4, pal-1, pgp-3, cnd-1, madf-10, R144.3, zip-8, elt-1, ceh-6, elt-6, mab-5, rad-54.L2, fkh-4, sup-37, dhhc-10, nhr-69, myrf-2, unc-130, egl-5, gadr-1, ttx-3, lin-26, egl-27,
eor-1, ges-1, ceh-43, swsn-7, mnm-2, ceh-16
